commissural neuron differentiation in spinal cord (GO:0021528)
Mus musculus, miEAA, GO Annotations indirect mature

microRNAs (8):
- mmu-miR-17-5p
- mmu-miR-223-3p
- mmu-miR-466d-5p
- mmu-miR-466f
- mmu-miR-466i-5p
- mmu-miR-466k
- mmu-miR-466l-5p
- mmu-miR-7b-5p
